RICTOR
Homo sapiens, Enrichr library BioPlex 2017

Set type: proteins that physically interact with the named protein or belong to its complex
Resource: http://bioplex.hms.harvard.edu/

Genes (22):
- AARSD1 (alanyl-tRNA synthetase domain containing 1)
- ANTXR1 (ANTXR cell adhesion molecule 1)
- ASB3 (ankyrin repeat and SOCS box containing 3)
- AVIL (advillin)
- C6orf141 (chromosome 6 open reading frame 141)
- CDC16 (cell division cycle 16)
- CRYBA4 (crystallin beta A4)
- IL13RA2 (interleukin 13 receptor subunit alpha 2)
- IL17RA (interleukin 17 receptor A)
- MAPK14 (mitogen-activated protein kinase 14)
- MLST8 (MTOR associated protein MLST8)
- NCAPH2 (non-SMC condensin II complex subunit H2)
- NXF2 (nuclear RNA export factor 2)
- P4HA2 (prolyl 4-hydroxylase subunit alpha 2)
- PROZ (protein Z, vitamin K dependent plasma glycoprotein)
- RAPGEF5 (Rap guanine nucleotide exchange factor 5)
- SDF4 (stromal cell derived factor 4)
- SKP2 (S-phase kinase associated protein 2)
- TKTL1 (transketolase like 1)
- TSHB (thyroid stimulating hormone subunit beta)
- TSPYL1 (TSPY like 1)
- TUBGCP5 (tubulin gamma complex component 5)
